Pathway: Rapoport-Luebering glycolytic shunt
Species: Homo sapiens
Database: Biocyc, Enrichment Map gene sets
Identifier: PWY-6405

Genes (2):
BPGM, MINPP1
